Gene list: absent heart tube
Species: Mus musculus (genes given as human orthologs)
Database: Harmonizome dataset MPO Gene-Phenotype Associations
Description: absence of the primitive epithelial cardiac tube before the division into the chambers of the mature heart (Mammalian Phenotype Ontology, MP_0012081)
Link: http://www.informatics.jax.org/searches/Phat.cgi?id=MP:0012081
Set type: phenotype
Association: gene-phenotype associations from phenotyping studies of knockout mice
Measurement: association by various assays depending on phenotype

Genes (7):
CRB2, GATA4, MIXL1, NODAL, PDPK1, PRKAR1A, PRKCI
